Microalbuminuria
Homo sapiens, DisGeNET, all sources

UMLS: C0730345
Class: Finding

Score 0.1 to 0.3 (30):
AHR COL4A3 GCK HLA-DRB1 INS PDX1 KCNJ11 MYL3 STAT3 ABCC8 TYRO3 CUBN SNX17 FRS2 WWC1 CCHCR1 CASZ1 ACOXL SHROOM3 FTO LRMDA CGNL1 FBXL20 CYGB TTC39C
ST8SIA6 MIR4435-2HG MFF-DT PRCD ST8SIA6-AS1
